Organism: Homo sapiens
Source: miEAA, NPInter mature

microRNAs (14):
hsa-miR-105-3p hsa-miR-1200 hsa-miR-1297 hsa-miR-155-3p hsa-miR-26a-2-3p hsa-miR-26b-3p hsa-miR-340-5p hsa-miR-365a-3p hsa-miR-4465 hsa-miR-520d-3p hsa-miR-524-3p hsa-miR-548l hsa-miR-590-3p hsa-miR-615-3p

microRNA set: EP400
